# fructose 1,6-bisphosphate metabolic process

Organism: Mus musculus
Source: Gene Ontology annotations
Aspect: biological process
Evidence codes: IBA biological aspect of ancestor; IEA electronic annotation; ISO sequence orthology; ISS sequence or structural similarity

The chemical reactions and pathways involving fructose 1,6-bisphosphate, also known as FBP. The D enantiomer is a metabolic intermediate in glycolysis and gluconeogenesis.

Genes annotated directly (6):
- Aldoa (aldolase A, fructose-bisphosphate): involved in, IBA; ISO
- Aldob (aldolase B, fructose-bisphosphate): involved in, IBA; IEA; ISO
- Aldoc (aldolase C, fructose-bisphosphate): involved in, ISS; IBA; IEA; ISO
- Pfkl (phosphofructokinase, liver, B-type): involved in, ISS; IBA; ISO; IEA
- Pfkm (phosphofructokinase, muscle): involved in, IBA; ISO
- Pfkp (phosphofructokinase, platelet): involved in, IBA; ISO

Identifier: GO:0030388
Synonyms: fructose 1,6-bisphosphate metabolism
Parent terms: is a organophosphate metabolic process; is a carbohydrate derivative metabolic process
